bevacizumab pharmacodynamics pathway
Homo sapiens, Rat Genome Database Pathway Ontology annotations

The pathway of bevacizumab-target interaction and of the biochemical or physiological responses to drug. The drug is an inhibitor of VEGF and is used in the treatment of several types of cancers such as for instance renal cell carcinoma. VEGF is a target of hypoxia inducible factor pathway, which is constitutively active in the condition.  Genetic variations can result in changes in drug availability and can cause differences in the response of the organism to the drug.

Identifier: PW:0001122
Parent terms: is a bevacizumab drug pathway
Evidence codes: EXP inferred from experiment

Genes annotated directly (3):
- VEGFA (vascular endothelial growth factor A): EXP from SMPDB
- FLT1 (fms related receptor tyrosine kinase 1): EXP from SMPDB
- KDR (kinase insert domain receptor): EXP from SMPDB
